Factor: dsx (doublesex)
Organism: Drosophila melanogaster
Source: GTRD 18.06 (part 2 of 2)
Method: at least one ChIP-seq meta-cluster of the factor in the promoter, -1000 to +100 bp from the transcription start site

Bound genes, continued:
lbl Ac78C CG34138 MED31 CG32816 Graf CG7694 dnc Idh CG9776 chif EndoG lncRNA:CR45973 ec lncRNA:CR43493 AstC Ccdc114 Josd CG7707 grk CG9436 CG18249 Mps1 CG5646 phr6-4
MED25 CG33223 CG4259 capu mir-2283 CG12608 Oatp30B CG13151 pre-mod(mdg4)-C CG18661 CG31807 heca CG13405 Agpat3 RnpS1 lncRNA:CR44784 CG30428 CG11961 Coa7 Ugt37E1 Mdh1 CG14401 EMC4 CG2790 CG31886
Su(z)2 CG33695 ergic53 boi CG18213 CG5886 E(bx) fipi ptc CG1677 CG13002 tRNA:Ala-AGC-2-7 CG10232 Mst36Fa Tgi CG8837 zormin CG7148 lncRNA:CR45284 Ubr1 Set2 Cyp6a20 CG31041 pnr Girdin
ZIPIC Meics Fer2LCH CG2017 lncRNA:CR44779 BORCS6 Had2 Dlg5 CG42394 Shmt CG31633 GstD1 CG6959 Fas3 snoRNA:hts-a CG13312 lncRNA:CR44728 Tsp39D CG4269 ash2 Gapdh2 CG15387 lncRNA:CR44281 Rrp5 LTV1
Abcd3 RhoGAP93B snoRNA:Psi28S-3405c FBgn0026370 SKIP Mrp4 mRpL1 Tsp29Fa CG8312 nop5 lqfR Plp Gprk2 Gbeta76C CG43088 CG9775 Ank2 Mkrn1 app CR33319 MnM CG10801 trx CG12075 CG30380
fl(2)d vret Usp5 kek4 CG6163 CG6126 CG42353 Esyt2 CG10764 CG10431 Spt-I Pglym78 Acyp2 pre-mod(mdg4)-Y CG12768 Meltrin Chd64 Hrb27C Cam CG14645 COX5B mRpL51 hppy CG6847 snoRNA:Psi18S-1347b
FBgn0028974 Agpat4 Top1 tok tRNA:Arg-CCT-1-2 CG13896 tRNA:Thr-CGT-1-3 CG33346 CG3842 CG4282 lncRNA:CR45949 CG31705 Ars2 ND-13B snoRNA:Me28S-U1848 FBgn0019643 mRpL34 Buffy RPA1 sro Serinc wat lncRNA:CR43148 lncRNA:CR43459 tRNA:Tyr-GTA-1-4
asRNA:CR46048 CG32369 Nelf-E Scsalpha1 Paip2 Dred CG42233 btd CG7011 CG12725 CG34331 CHES-1-like asRNA:bsAS CG3770 CG42553 CG11885 CG43149 hry CG10462 mtgo CG14982 Rhau CG32100 CG8646 cnn
CG14074 bbx myo DPCoAC tRNA:Cys-GCA-1-3 Doa wuho nudC caps CG46309 asRNA:CR46055 pasi2 CG34228 CG18135 asRNA:CR45868 CG3337 Srg3 Syn1 lncRNA:CR43256 atms hob hts Hip1 Cyp4d20 Den1
Patsas CG6236 asRNA:CR46070 mRpS23 Mnt CG7987 RpL14 rib CG32576 zuc mir-986 PolD1 Pten BCL7-like CG15611 CG13014 Abcd1 FBgn0014002 CG3862 Xrp1 Lcp9 CG15517 kri lncRNA:CR44499 Sry-alpha
kek1 UbcE2H asRNA:CR44431 CG4822 Plod mud Ir54a mRpS26 CG11629 CG32547 CG14275 Rcd7 CG34174 CG4250 mir-34 CG15071 tRNA:Ser-CGA-1-4 Ote mid CG10561 Teh1 CG16717 Orai r Bx42
CG12171 dbo CG13954 lncRNA:CR45465 Pkn Desat1 Pi4KIIalpha asRNA:CR45806 CG14757 ZnT77C FBgn0029082 bero CG14273 RpS28b SelR FBgn0284250 Rassf PAN3 CG17985 Rh5 Pde8 Ac76E Nab2 lncRNA:CR43626 CG14667
Polr2L CG31287 lncRNA:CR45269 wech Mmp2 kuk Letm1 Ntmt sob CG14434 bsk endos Pof loaf p130CAS CG34457 CG4041 Tollo CG5793 CG6845 Fas1 Atpalpha CG8112 tRNA:Leu-CAG-1-3 Sos
CG2082 pre-mod(mdg4)-V l(2)SH0834 kay Mvd Acsl hpo snoRNA:Me28S-A774a FBgn0003888 Dbp80 Not1 sws Cyp6a14 Alp6 snoRNA:U49:66Db AhcyL2 lncRNA:CR44842 Sirt2 CG1468 CG7352 Dpit47 grh kdn CG4793 Eip78C
RIC-3 wapl lectin-22C Abl CG31145 lncRNA:CR43423 Tsp CG8389 asRNA:CR45009 E(spl)m3-HLH dikar Acp98AB CG14230 ATPsyndelta CG14200 CG2811 RpL29 CG33462 CG42336 Trm1 sea Arp2 Fer1HCH CG8419 AspRS
RhoGEF2 CG15107 CG12290 Pcif1 CG32407 Srrm234 CG1628 CG8032 yip2 LManII cDIP Vha55 CG31337 Hipk MAPk-Ak2 tRNA:Cys-GCA-3-1 lncRNA:CR44616 ksh Phs CG34370 Art4 CG3635 CG31021 mthl7 CG30466
CG14995 CG12499 Rbfox1 CG17493 CG15743 RpS2 Miga CG6299 yellow-f kek5 Nap1 CG11882 FBgn0015393 CG44286 SmydA-5 CG34284 CG6908 CG5151 Sesn pum Prx6c pan Sin3A Cyp6v1 peng
tRNA:Thr-AGT-1-4 Ugt35A1 pre-mod(mdg4)-W CG12935 CG13829 CtBP UQCR-6.4 U2af38 tRNA:Leu-CAA-2-1 RpL36A asRNA:CR43629 Jhbp15 tRNA:Trp-CCA-2-2 CG43091 Orct Mbs Aduk Peritrophin-A lncRNA:CR44284 CG1572 snoRNA:Me18S-C1096 CG8306 CG13004 Usp2 scaf
eIF2A wgn Nepl18 LeuRS-m CG4291 idc Cnot4 Membrin Fign NLaz CG10859 CG3085 CG45085 RpL13A Cyt-b5-r CG10336 stumps CG32984 sfl JIL-1 alien CG3902 APP-BP1 mnd CG13197
elB ebi lncRNA:CR45936 bsf FBgn0050456 tyf eEF5 Irk1 Ac13E PAN2 IFT20 gus dpr14 FBgn0267912 CG5004 cindr wac Mnr Acsf3 CG6923 Sans mld Atg3 CG7974 CG8155
DCTN2-p50 RpL11 Sgs3 mol jvl mRpS6 snoRNA:Psi28S-3305b tRNA:Leu-TAG-1-1 lncRNA:CR44733 fng salr Atg4b Naglu MFS16 tapas Hmu CG11180 CG13560 Hsl CG31952 Spn28Db CG2889 Mzt1 Cul3 lncRNA:CR45939
nan Rho1 HDAC1 CG10962 eff CG4733 CG15695 CG13850 CG8034 CG34308 lncRNA:CR44218 tRNA:Leu-CAG-1-8 CG42556 CG1663 hdly Vrp1 CG9380 htl Gen asRNA:CR44872 Vha68-2 CG31626 Samuel CG13250 luna
Cln3 Rpt6 CG10877 ex LanA mura a FBgn0259247 Hacl Klp98A lbm Atg8a CG8927 CG11267 asRNA:CR43898 crc CG4968 CG7408 Gdap2 CG10970 CecC geminin His3.3B E23 Scsalpha2
SP1173 Hsc70-5 Cap-H2 CG42535 snoRNA:U49:66Da Cyp6a13 lncRNA:CR45793 CG11696 Wdr33 CG7326 Not11 sta Orc6 RpL28 Root CG7824 lncRNA:CR44611 CG30273 CG33721 tRNA:Asp-GTC-1-4 CG15771 CG33791 dgo mGluR Dis3
CG42833 jim janA COX6AL2 RpS4 CG2003 Prx3 Golgin245 asRNA:CR45891 cact EMRE CG1236 Atx2 Sec23 CCT8 CG4080 CG6330 lncRNA:CR45659 eIF2beta Sgf29 Mgat4a Mct1 Zasp52 FBgn0040813 CG43402
lncRNA:CR43837 CG14971 lncRNA:CR43883 CG7149 CG1998 CG6421 snoRNA:Me18S-C419 lncRNA:CR44056 CrebA RIOK2 Spn55B UQCR-14 SpdS Dolk Lasp CG15386 CG3918 gol ova Slob sba FBgn0263039 tRNA:Asp-GTC-1-7 Vinc Gel
cana Dph4 FBgn0033075 lncRNA:CR44588 CG3726 CG10602 S6k Zif Glo1 CG3625 CG6878 barr FASN1 scaRNA:MeU1b-A234 asRNA:CR44019 RpL8 CG30022 Rh4 tRNA:His-GTG-1-1 Src42A Surf4 CG43232 CheB93b Zn72D CG33116
yps htk CG4101 side-V CG31798 Sbds sick RpS28a CG32022 asRNA:CR45175 CG45086 Ctl2 Klp68D CG31516 CG7728 bnl smid lncRNA:CR42794 CG3224 Prosalpha6 CG3594 pyd3 CG8004 CG13887 CG14464
CG32091 snoRNA:Psi28S-2648 RfC4 EcR rhi Sec61beta CG17754 AlkB TfIIB CG31098 SkpB Lpt CG7342 Gr94a Cyp6a22 CG3552 CG6153 GstE11 snoRNA:Me28S-G3081a strat dor CG9331 Glyat GstD3 lncRNA:CR46075
tRNA:Asp-GTC-1-6 osa tRNA:Pro-CGG-2-3 Pef CG32448 lncRNA:CR33963 RpS5a lft path CG9568 CG31211 CYLD AnxB9 snoRNA:Or-CD11c betaTub56D asRNA:CR43833 Idgf2 snoRNA:Psi28S-3405b ush RabGGTa lncRNA:CR45251 CG11367 lncRNA:CR44149 FBgn0264751 CG15888
l(2)34Fd Rpn3 CenG1A Ptp4E nclb ph-d CaMKI snoRNA:Psi18S-1347c cN-IIIB CG11357 lncRNA:CR44679 mir-4962 ReepA ken COX7AL2 tRNA:Ala-AGC-2-8 Ilk FBgn0037636 CG46314 CG11723 slp1 tRNA:Val-AAC-2-1 tzn Prosbeta5 lncRNA:CR44727
msk Gk2 Trmt112 Mtch Cbs CG6683 ctrip CG33144 cv-d tRNA:Arg-ACG-1-1 vg CG11594 roq SAK eIF2Bgamma CG46319 mxt CG42656 CG18528 CG18766 cos Eh CG12868 CG11601 NimB1
lncRNA:CR44587 CG8501 sncRNA:838 bdg Cp7Fb CG6321 Chchd2 CG15877 Npc1a Galphao CG10171 Atox1 CG7362 lncRNA:CR32636 Afg3l2 Pi3K21B CG5439 FBgn0050497 wde lncRNA:CR46258 htt GLaz CG42637 CG14683 CCT4
crp Edc3 HPS4 Noc3 CG10089 Itgbn Atat Bdp1 CG14710 B-H1 CG6761 CG3253 tRNA:CR32123:Psi SNF4Agamma tRNA:Thr-TGT-2-3 Atg13 Gug Pif1 Seipin lncRNA:CR45221 eIF4H1 alpha-Est1 CG11608 eIF4E1 CG30122
lncRNA:CR44749 galectin smash Sh3beta Gli CG40045 mfas lncRNA:CR45444 asRNA:CR44429 asRNA:CR45612 Polr2E CtsF fax CG4622 mir-4978 CG7341 NT5E-2 CG15536 Adar Wdr37 Hyls1 lncRNA:CR44440 Svip SPoCk Dgk
peg CG5493 sol tweek CG12206 Jupiter Sobp Corp mia CG31522 vkg mRpL3 RpS10a CG14969 SerRS-m CG3163 CG6293 chinmo CG13380 Myo31DF Pex14 Ncc69 cu lncRNA:CR46064 DnaJ-H
Sulf1 Ets21C CG4572 CG3376 asRNA:CR45865 CG32071 alpha-Man-IIb Spec2 CG8173 sina dbr pug Vhl lncRNA:CR45150 CG2747 CG42258 snoRNA:Me18S-G1952 CG15083 Osbp SamDC tRNA:Pro-CGG-2-1 ArgRS CG33095 tRNA:His-GTG-1-3 pre-mod(mdg4)-X
mus312 CG7985 Pbp49 ECSIT CG6689 CG18622 Cul4 msl-2 obst-G PGRP-LA asRNA:CR43824 CG30349 CG4592 asRNA:CR44124 CG32024 smg GstT1 Mtpalpha CG31800 Col4a1 snoRNA:Me28S-C3227a CG8230 simj Pomp CLIP-190
CG14567 Liprin-gamma kis CG17768 CG18371 Gr64a CG34253 Npc2e Ogdh CG5973 14-3-3zeta Gr28b CG15082 Sou CrebB bark kuz spi asRNA:CR46050 Uba2 Ae2 Mes2 pes Adgf-A2 CG9855
eIF2Bbeta lncRNA:CR44809 Atg2 NetA Psc sced r2d2 GLS Crk tant Cyp301a1 Mical hd CG34288 EndoGI Ddrgk1 mir-980 CG8788 egg RpS14b Son Gyc76C ph-p bab2 ERR
Ctns tRNA:Gly-GCC-1-2 stck ko lncRNA:CR45938 CG33272 lncRNA:CR45922 peb CG9986 CG9593 CG30120 ics lncRNA:CR45291 stc robo2 CG1307 tty Moe pod1 shot Hat1 Cul6 Strump CG10286 CG10332
BTBD9 CG11396 adp CG9164 MTA1-like Sf3b3 lola Piezo CG14410 Fili CG6171 Oamb lncRNA:CR45119 CG12863 CG8539 Timp Picot CG33453 Smr Plap CG34376 hid CG9270 jp Fuca
CG7884 CG6231 del CG32176 tRNA:Ala-CGC-1-2 lncRNA:CR43912 CG15784 chn CG15445 snoRNA:Psi28S-2444 tRNA:Met-CAT-1-1 CG2201 CG5235 snoRNA:Psi18S-841c Dph2 lncRNA:CR45722 GstE12 CG1635 CG6333 CG7546 CG34244 Cyp6a9 CG14253 drm eIF3i
mthl3 Pde6 CG16825 Oatp74D CG12746 CG31523 wrd Smyd4-3 CG5909 CG34043 asRNA:CR46005 mtsh CG3308 CG15211 spag MFS14 RpL35A MtnA CG5704 Cdk2 Grp170 dsx Oseg5 velo Nopp140
Lac CG11788 Sec22 ct Prx2 fzo ro CG8586 asRNA:CR45108 mod AsnRS snRNA:U2:34ABb TfIIS Mvk mRpL4 CG8490 CG11714 mthl5 squ jar tx CG5114 bip1 gsb mRpL13
lncRNA:CR45517 aus rols CG14545 CG17574 Spn88Eb trol prel CG9902 Syt1 CG3397 Paics CG4174 Vps33B toc TP53INP sdt asRNA:CR45623 asRNA:CR44866 CG4991 svr AttA CG6511 CG17207 tRNA:Tyr-GTA-1-7
RfC3 Roe1 CG6805 gas CG17002 Tb Pdp1 CG30076 elm CG13654 Trf4-1 CG42327 snoRNA:Psi28S-3316e lncRNA:CR45438 RpL41 fs(1)K10 Ptp10D CG12081 CG11593 nemy snRNA:LU CG31344 Nost Tmem18 Rpn8
mir-4968 CG7565 Abp1 CG32278 lncRNA:CR43242 RAF2 snRNA:U1:21D TTLL12 Oda asRNA:CR44372 pre-mod(mdg4)-E CG9951 cmet toy CG46339 RpS15Aa Reg-2 Trl CG3651 Tim17b1 Prp39 CG8066 dod TAF1B CG43052
CG10543 Pep CG30281 snoRNA:Me18S-C1968 Cht4 botv BI-1 disco qless FBgn0086080 Ykt6 Tcs3 CenB1A Chmp1 Drice cyr Drp1 dome snoRNA:185 Vm32E Rlip Bcat puc Gclm CG42699
CG10139 Galphaf Gprk1 Pcmt Cyp4ac1 Lrch MP1 Atg18a Drak asRNA:CR45873 CG43954 mms4 CG5674 Gyf mfrn CG11400 Sema1b Lpin pzg Gycbeta100B asRNA:CR44047 CG11828 Prat goe Npl4
SmE Dyrk3 Cox10 nanos GstE13 CG31922 CG31717 RNaseP:RNA Syp CG42724 Slmap Gcat Aldh7A1 Tbc1d22 Diap1 CG18011 CG1946 pie FER CG42747 oc RpL5 Nop10 CG13384 fal
Ulp1 Dic1 Mcad Wdr82 Mgtor CG3632 Dg Nt5c Optix CG5938 grn Smurf HmgZ dom Sgt1 CG11151 CG8159 Pgant1 CG8701 CG34140 crn Uba1 FBgn0266526 CG12054 Pex16
Nup35 MED10 asRNA:CR44368 CG10383 pyr FBgn0038421 fend SREBP scny Sfxn2 BORCS5 CG3909 lncRNA:CR44339 CG31777 Zw Usp7 CG15317 Ih CG14864 CG10283 CG13185 CG14304 Cals Myo28B1 lncRNA:CR44274
dac Myd88 Vha100-4 Mic26-27 COX7C CG2991 CG5888 MFS3 CG44085 CG15120 CG3919 CG15528 ND-PDSW Spn28Dc Pgant6 CG5516 CG14762 BORCS7 cg mir-282 Fatp1 lncRNA:CR46204 CG32720 CG7370 asRNA:CR43957
MICU1 NFAT wit Arl4 Atac2 DIP2 CG9932 snoRNA:Psi18S-176 rau rictor scf tRNA:His-GTG-1-2 ATP8B tkv Tep3 grsm ReepB tRNA:Ala-CGC-1-3 pxb slgA fbp CtsK1 CG5823 M6 Inx2
CG6729 Reg-5 apn mir-4977 THADA lmgB Ace CG4686 sle lncRNA:CR32773 ci Trpgamma pen-2 lncRNA:CR44545 PGRP-LF dbe CG4098 Taf10b IP3K2 RhoGAP19D CG10914 CG31808 alph CG13398 Nadk1a
CG31176 TbCMF46 CG7778 snoRNA:Me28S-U2134b cora REPTOR CG31038 FBgn0086081 CG6324 fon CG18476 Elp2 CG10026 elg1 Cys Mur11Da Tsen34 CG13016 dco lncRNA:CR44392 CG9646 CG10376 DIP-epsilon lncRNA:CR44034 CG32590
daw lncRNA:CR30055 CG13501 lncRNA:CR32660 lncRNA:CR44279 out plum Or82a NaPi-III Tip60 Pect HSPC300 Sec63 sei CG8160 Klp54D CG32066 veil Pdk1 CG11790 mRF1 lncRNA:CR43643 mor tay kel
asrij MFS10 subdued Dp Mms19 lncRNA:CR44017 prod CG15760 Cpr CG8468 Itpr janB CG3270 Nipsnap jub CG6763 Polr2J dap Unc-115a nkt CG42570 CG44438 usp CG31460 Hydr1
dock l(3)76BDm CG34028 kcc fz lncRNA:CR46015 mri Rpn2 Nxf3 sigmar c(3)G CG2852 Patr-1 IM33 CG9114 H15 lncRNA:CR45201 soti Rab32 Fdh Dap160 ea CG34136 asRNA:CR45396 RpS9
ced-6 lncRNA:CR32218 AIMP2 whd D12 CG31259 gro NKAIN Urod Mgat2 CG34007 nebu CG42846 sgg emc escl CG30159 fand CG2736 CG9630 puf Karl Fancm mRpL53 lin-52
Nipped-A mtTFB2 snoRNA:Psi18S-841d CG9631 Rpn9 CG2767 CG17261 Mmp1 CG4496 CG31673 fidipidine CG34300 lncRNA:CR44726 lncRNA:CR44380 Sfmbt CG2310 Cyp9c1 Or71a Rbm13 CG12477 MRG15 lncRNA:CR46090 CG15747 SecS dob
CG7182 Fancl Fic CG15812 Idgf1 stau Tsp26A cher CG9030 CG14621 Idgf6 lncRNA:CR43988 CG17528 snoRNA:Me28S-G980 Men Septin4 CG12895 lncRNA:CR46208 Trf2 CG11523 Ku80 CG1532 Fsn CG16965 Adhr
Diedel Trs20 crm CG44774 Gp150 Hrd3 Su(P) CG14610 asRNA:CR45611 CG43739 CG5446 bs CG42232 HmgD lncRNA:CR44209 Thor GATAd CG17570 Sc2 His4r CG31637 Ugt302K1 agt IleRS-m CG16743
CG30323 Tspo gpp p23 how CG5913 Zip102B wdn spt4 Gmap PGRP-LC mahj brk CG13073 lncRNA:CR44715 sra Srr CG7656 CG2924 CG8617 tej Abd-B CG3764 fry CG12655
asRNA:CR42871 lncRNA:CR45666 CG1896 GstD7 CG32365 Cds tRNA:Gly-TCC-2-2 CG45100 CG30046 PPP4R2r Bin1 lncRNA:CR44331 Mob4 ND-30 CG10514 CG9346 ttv Rat1 lncRNA:CR44901 chb atl CG43646 mRpL41 Sirup snoRNA:Me28S-A2113
asRNA:CR43425 Rpt4R CG11815 CG17544 CG31997 tud RN-tre Svil CG12093 CkIIbeta egr CG42571 FBgn0259705 Golgin104 ACXD Acp76A DCP2 tara CG8036 Sarm Ugt302C1 AP-2alpha sncRNA:157 pall Pyroxd1
Ect3 vig2 asRNA:CR42254 pre-mod(mdg4)-AD levy CG6833 tRNA:Leu-TAA-2-1 MESR6 CG5543 dnr1 ham CG5953 IntS6 Rcd4 Tob hpRNA:CR18854 Rbp6 tRNA:Arg-ACG-1-3 pnt ebd1 unc-119 FBgn0267727 CG6843 snoRNA:U3:9B CG11779
CG16888 dmpd Gycalpha99B CDase CG6287 Edem1 Rubicon scramb1 asRNA:CR43786 CG7509 Eip63E CG14400 kibra CG4612 CG1792 LManI TAF1C-like CG12713 HP1c Mal-B2 Pax CG10365 lncRNA:CR44933 dachs Ubc6
Cln7 lncRNA:CR46322 SMSr CG15365 Gbs-76A Dr Blos4 dmt hay Spps pyd lncRNA:CR45808 lncRNA:CR43878 CG6429 TwdlU Tep4 tRNA:Ala-TGC-1-1 SMC2 l(3)neo43 CG9062 Bx Wnk Oatp58Dc CG7519 PNUTS
PAPLA1 sau Trim9 CG9674 Tctp stwl rdx hng2 sw Daxx tRNA:Ala-AGC-2-6 spoon 4E-T nod CG44836 CG13220 Uev1A CG7044 retn CG7607 lncRNA:CR45717 Atet CG9067 Glut4EF osi
CG12643 gish CG9328 Kap-alpha3 Orc4 beta-PheRS tRNA:iMet-CAT-1-4 CG42516 CG10939 NijB Trx2 mir-4957 Pbp45 Strica mfr Or65c SH3PX1 His2Av CG2887 axo CG6094 Btk Pez Nhe1 lncRNA:CR43263
prage Tusp LIMK1 CG1416 trem tacc CG10165 stet CG18081 PlexB lncRNA:CR45678 Pka-C1 Traf4 CG4301 tRNA:Trp-CCA-2-6 Gbeta13F ball snoRNA:CG31191-a Rala hyd FBgn0037645 Obp99b GABPI Ugt35C1 Prosbeta7
CR33222 wmd hec lncRNA:CR44441 tRNA:Pro-TGG-1-4 CheA84a rgn Ccdc85 snoRNA:Or-aca2 CG14441 CG2225 CAP CG42568 Tmtc3 CG2116 ND-13A NTPase obst-A Bug22 CG7139 grau Ir60b Dscam1 CG16782 lncRNA:CR45805
mir-305 asRNA:CR43467 ND-B22 pst sut3 RpL15 CG1227 CG11454 mRpL2 rdgBbeta eg lncRNA:CR45383 ckn CG13917 CG11899 atos slx1 superdeath asRNA:CR45974 Eip74EF lncRNA:CR45463 Taf4 lncRNA:CR43301 CG9515 SERCA
Hph Calr CG10209 CG5946 MEP-1 Acbp3 Rab21 Prp16 PNPase CG34005 CG10898 Sdc CG8675 CG31776 eIF1 CG43658 Sara Gdh CG34229 mrj olf186-M ITP CG5757 Mocs2B Rab5
lncRNA:CR44999 snoRNA:Me28S-A1666a lncRNA:CR44619 mew Cpsf160 wrapper Pdss2 CG43175 l(2)37Bb frj Hexo2 wb Sry-beta tRNA:Lys-TTT-1-1 Ipk2 CG15212 Rdh1 Pgd kmr bai tRNA:Tyr-GTA-1-8 Spn88Ea tRNA:Thr-AGT-1-7 RpL26 Acsx4
Mlp84B fliI aop Polr2F drpr Spc25 CG31323 Megf8 Sema1a caup NaCP60E Snp FBgn0038341 CG45218 CG32069 shv Ubr3 Ak3 CG31174 CG31183 Ssk EDTP bocks CG33298 Ppn
CAHbeta RhoGAP71E CaMKII mRpS11 CG6428 lncRNA:CR45166 CanA1 Adh CycB CG7943 Pi3K68D Dgp-1 CR43240 loh CG2224 lncRNA:CR44444 lncRNA:CR44016 CG43124 Prx5 CG8673 HisT eco CG30148 CG12084 CG13339
CG12963 mtd Pkg21D tRNA:Ile-TAT-1-1 lncRNA:CR45446 psq mys CG43095 asRNA:CR45800 Slc45-1 CG2100 bsd arx Sdhaf3 TotC Yod1 dsd CG17806 CG11825 Ir60e osp CG2182 nesd CG43295 Smyd4-1
CG14207 CG11269 CG15717 opm CG17646 SdhA dnt alphaTub84B jtb Slbp lncRNA:CR45650 CG9664 p Treh Ugt316A1 CG9837 Dek Rnf11 lncRNA:CR45609 PMCA CG4294 asRNA:CR43964 AGO1 Prosbeta6 tRNA:Gln-CTG-2-4
Tg CG6357 CG15117 lncRNA:CR44103 Tpi SMC1 CG13192 gem Egfr tRNA:Met-CAT-2-1 blot Tep2 Ibf2 corto tun UGP RNaseX25 CG8679 CG7991 Ing3 snoRNA:Psi28S-3316d Ilp6 Pgm2a pkaap asRNA:CR45198
HemK1 CG6310 Nuak CG4565 snoRNA:Psi18S-525a Atg6 CG9018 CG8026 CG5916 CG12159 lncRNA:CR43855 rho-6 CG3698 Vps8 asRNA:CR46255 eIF4A Glyp
